MPO Gene-Phenotype Associations
Organism: Mus musculus (genes given as human orthologs)
Source: Harmonizome
observed phenotypes of transgenic mice collected from mouse phenotyping studies

absent heart valves: BMPR2, VCL
  failure to form all of the membranous folds of the heart that prevent reflux of fluid (Mammalian Phenotype Ontology, MP_0012250)
decreased sternebra number: CBX2, HOXA10, HOXB7, HOXB8, SSBP3
  reduced average number of the segments of the primordial sternum of the embryo; these segments fuse to form the body of the adult vertebrate sternum (Mammalian Phenotype Ontology, MP_0012283)
abnormal sebaceous gland physiology: ELOVL3, MC5R, SCD, ZDHHC21
  any functional anomaly of the holocrine glands that secrete sebum into the hair follicles or in hairless areas into ducts (Mammalian Phenotype Ontology, MP_0002991)
abnormal orbitosphenoid bone morphology: GLI3, OTX1, OTX2, RARB, RARG
  any structural anomaly of the bone that is situated in the orbit on either side of the presphenoid; it generally forms a part of the sphenoid in the adult, and may be independent in the young (Mammalian Phenotype Ontology, MP_0004457)
abnormal olfactory epithelium cilium morphology: GFY
  any structural anomaly of the cilia of the epithelial cells that line the interior of the nose (Mammalian Phenotype Ontology, MP_0011281)
abnormal hematopoietic stem cell proliferation: PER2, RPL27A, SPI1, TP53
  anomaly in the ability of a hematopoietic stem cell population to undergo expansion by cell division (Mammalian Phenotype Ontology, MP_0011901)
decreased erythroblast number: BRD1, CBFB, CHRNA7, CHRNB2, DIAPH3, FBXO7
  reduced number of the nucleated precursor of erythrocytes (Mammalian Phenotype Ontology, MP_0011179)
decreased susceptibility to systemic lupus erythematosus: CORO1A, DNASE1
  reduced likelihood that an organism will develop inflammatory connective tissue symptoms characteristic of lupus including skin rash, arthritis and inflammation of different organs (Mammalian Phenotype Ontology, MP_0004802)
thin lung-associated mesenchyme: HIF3A, WNT7B
  decreased thickness of the mesenchymal cell layer in the developing lung (Mammalian Phenotype Ontology, MP_0011144)
short diestrus: CBS, GNRH1
  decrease in the length of the diestrous phase of the estrous cycle in female animals (Mammalian Phenotype Ontology, MP_0009012)
absent masseter muscle: TBX1
  absence of the masticatory muscle of posterior cheek (Mammalian Phenotype Ontology, MP_0004236)
increased desmoid tumor incidence: APC
double ureter: AGTR2, LZTS2, NFIA, PAX2
  A developmental anomaly characterized by the presence of two, instead of one, ureter connecting a kidney to the bladder. (Human Phenotype Ontology, HP_0000073)
decreased tidal volume: ACHE, CISD2, EYA3, HOPX, KL, PITX3
  less than the normal volume of air inspired or expired during each normal respiratory cycle (Mammalian Phenotype Ontology, MP_0005586)
thick hair follicle outer rooth sheath: C8orf44-SGK3
  increased thickness of the hair follicle that merges proximally with the basal layer of the interfollicular epidermis and distally with the hair bulb (Mammalian Phenotype Ontology, MP_0010690)
decreased mammary fat pad weight: MAP3K14
  less than average weight of the encapsulated adipose tissue associated with the mammary gland (Mammalian Phenotype Ontology, MP_0009297)
absent golgi tendon organ: ETV1, NTF3
  missing sensory organ in muscle that is involved in regulating muscle tension (Mammalian Phenotype Ontology, MP_0001000)
decreased circulating interleukin-5 level: CARD11, IL5, NLRP3
  reduction in the amount in the blood of a cytokine that promotes differentiation and activation of eosinophils; it also triggers activated B-cells to differentiate into immunoglobulin-secreting cells (Mammalian Phenotype Ontology, MP_0008627)
absent heart right ventricle: FOXH1, HAND2, ISL1, LEFTY2
  missing the lower right chamber of the heart (Mammalian Phenotype Ontology, MP_0003872)
abnormal forelimb bud morphology: ALDH1A2, HAND2, MECOM, RDH10, TBXT, VCL
  any structural anomaly of the limb bud that develops into a forelimb (usually the arm or front limb in mammalian species) (Mammalian Phenotype Ontology, MP_0013164)
optic nerve coloboma: PAX2, RPL24, RYBP
  congenital defect of the optic nerve in which some part of the structure is absent (Mammalian Phenotype Ontology, MP_0010717)
absent salivary gland: ECE1, EDNRA, FGF10, TP63
  missing any of the saliva-secreting glands of the oral cavity (Mammalian Phenotype Ontology, MP_0000614)
abnormal dosage compensation, by inactivation of x chromosome: CUL4B, MECP2, RLIM, TSIX, XIST
  anomaly in the process of compensating for the two-fold variation in X-chromosome:autosome ratios between sexes by a global inactivation of all, or most of, the genes on one of the X-chromosomes in the XX sex (Mammalian Phenotype Ontology, MP_0010382)
absent peripheral lymph nodes: CTNNB1, LTA, LTB, LTBR, TNF, TNFSF11
  absence of the lymph nodes located outside the thoracic and abdominal cavities, such as the submandibular, prescapular, axillary, inguinal and popliteal lymph nodes (Mammalian Phenotype Ontology, MP_0008464)
altered susceptibility to prion infection: ATP7A, CD40LG, PRNP
  altered likelihood that an organism will develop ill effects from the small proteinaceous infectious particles which are resistant to inactivation by procedures that modify nucleic acids and which contain an abnormal isoform of a cellular protein that is a major and necessary component (Mammalian Phenotype Ontology, MP_0020187)
urinary bladder fibrosis: AHR
  invasion of fibrous connective tissue into the urinary bladder, often resulting from inflammation or injury (Mammalian Phenotype Ontology, MP_0011769)
enlarged frontal bone: DNMT3B, NELL1
  increased size of the bone forming the forehead and roof of the eye orbit (Mammalian Phenotype Ontology, MP_0004375)
absent squamosal bone: CHRD, MN1, POU3F3, PRRX1
  absence of the thin, plate-like part of the temporal bone (Mammalian Phenotype Ontology, MP_0004899)
long ribs: CACNA1S, FBN1
  increased length of the bones forming the bony wall of the chest (Mammalian Phenotype Ontology, MP_0004671)
short estrus: CBS, NHLH2, TIMP1
  decrease in the length of the estrous phase of the estrous cycle in female animals (Mammalian Phenotype Ontology, MP_0009018)
